Organism: Homo sapiens
Source: Harmonizome dataset NURSA Protein Complexes
Set type: protein complex
Association: protein-protein complex associations by identification of protein in complex recovered using IP-MS
Measurement: protein complex by immuno-precipitation followed by mass spectrometry

Genes (207):
ACTB, ACTG1, ACTG2, ACTL6A, AHNAK, ANLN, API5, ARHGAP1, ARHGEF2, ARID1A, ARID1B, ARID2, ARMC7, ASCC1, ASCC2, ASCC3, ATP4A, BANP, BCL7C, C4B, C8orf33, CAND1, CCAR2, CCT4, CCT8,
CIMAP1D, CLTC, CMAS, CRBN, CSRP3, DCD, DDX17, DDX39A, DDX3Y, DDX5, DENND2D, DNM1L, DPF2, DSG1, DSP, ECT2, EEF1A1, EEF1A2, EEF1G, EIF4A1, EIF4A2, EIF4A3, EXOSC10, EXOSC3, EXOSC9,
FHL3, FLNA, FLNB, FNDC11, FUBP1, GATAD2A, GATAD2B, GTF2I, GTPBP2, HCFC1, HDAC1, HDAC2, HLTF, HNRNPF, HNRNPK, HNRNPM, HNRNPU, HSD17B4, HSP90AA1, HSP90AB1, HSPA1A, HSPA1B, HSPA1L, HSPA2, HSPA5,
HSPA6, HSPA8, HSPB1, HSPD1, IGFBP3, ILF2, INTS1, INTS10, INTS11, INTS13, INTS4, IQGAP1, IRF2BP2, ITGB1, JAKMIP2, KDM1A, KHDRBS1, KHSRP, KIF18A, KIF18B, KIF4A, KIFBP, KLHL7, KPNA2, LIMS2,
LMNA, MAD1L1, MAP4K3, MAP4K5, MATR3, MIDEAS, MKI67, MKNK2, MTA2, MTA3, MTREX, MYH9, NAT10, NDRG1, NES, NOP56, NPM1, NR2C2, NUCLEOLIN, NUDC, NUMA1, NXNL2, PARP1, PBRM1, PCBP1,
PCBP2, PDZD8, PGAM5, PGR, PHF10, PHF8, PHGDH, PLEC, POLDIP3, PRKDC, PRPF19, PTBP1, PUF60, RACGAP1, RBBP4, RBBP7, RBM25, RBPMS, RCOR1, RFC1, RFC2, RFC3, RFC4, RFC5, RPL11,
RPRD2, RPS19, RPS3, RPS3A, RPS4X, RPS8, RUVBL1, RUVBL2, SCRIB, SEPTIN2, SEPTIN9, SMARCA2, SMARCA4, SMARCB1, SMARCC1, SMARCC2, SMARCD1, SMARCD2, SMARCD3, SMARCE1, SMC1A, SMC2, SNRNP200, SNRPD3, SPACA7,
SS18, TARDBP, TCOF1, TNPO2, TOP1, TOP2A, TOP2B, TRIM28, TRIM33, TRIP13, TRIP4, TSLIG3B, TTN, TUBA1C, TUBA3E, TUBA4A, TUBB, TUBB2A, TUBB3, TUBB4B, TUBB6, TUBB7P, U2AF1, UBC, UNC13A,
VCP, VIM, WDR5, WRNIP1, ZMYND8, ZNF592, ZNF687

Gene set: BL459 (TRIP4)
